endocrine pancreas development
Mus musculus, Gene Ontology annotations

The process whose specific outcome is the progression of the endocrine pancreas over time, from its formation to the mature structure. The endocrine pancreas is made up of islet cells that produce insulin, glucagon and somatostatin.

Identifier: GO:0031018
Parent terms: is a animal gross anatomical part developmental process; part of pancreas development; part of endocrine system development
Child terms with annotated genes: type B pancreatic cell differentiation (29); pancreatic A cell differentiation (8); pancreatic D cell differentiation (1); pancreatic PP cell differentiation (2); pancreatic epsilon cell differentiation (1)
Aspect: biological process
Evidence codes: IBA biological aspect of ancestor; IDA direct assay; IEA electronic annotation; IGI genetic interaction; IMP mutant phenotype; ISO sequence orthology; ISS sequence or structural similarity

Genes annotated directly (26):
- Zfp800 (zinc finger protein 800): acts upstream of or within, IMP PMID:33653874
- Hnf1b (HNF1 homeobox B): involved in, ISS; ISO
- Dsg2 (desmoglein 2): involved in, IMP PMID:36309486
- Bak1 (BCL2-antagonist/killer 1): involved in, IEA
- Foxa2 (forkhead box A2): acts upstream of or within, IMP (results in development of islets of Langerhans) PMID:15680365 | involved in, ISO
- Rfx6 (regulatory factor X, 6): involved in, IBA; IEA; ISO
- Onecut1 (one cut domain, family member 1): acts upstream of or within, IGI with Onecut2 (results in development of pancreas) PMID:17400205
- Rfx3 (regulatory factor X, 3 (influences HLA class II expression)): involved in, IMP PMID:17229940
- Mnx1 (motor neuron and pancreas homeobox 1): acts upstream of or within, IMP (results in development of pancreas) PMID:10471501
- Nkx6-1 (NK6 homeobox 1): acts upstream of or within, IGI with Nkx6-2 (results in development of pancreas) PMID:15944193; IMP (results in development of pancreas) PMID:15944193
- Nkx2-2 (NK2 homeobox 2): acts upstream of or within, IMP PMID:9584121
- Gip (gastric inhibitory polypeptide): acts upstream of or within, IMP PMID:21270265
- Sox9 (SRY (sex determining region Y)-box 9): acts upstream of or within, IMP (results in development of pancreas head islets of Langerhans) PMID:18723011
- Myt1 (myelin transcription factor 1): acts upstream of or within, IMP PMID:17928203
- Pde3b (phosphodiesterase 3B, cGMP-inhibited): acts upstream of or within, IDA PMID:14736883
- Onecut2 (one cut domain, family member 2): acts upstream of or within, IGI with Onecut1 (results in development of pancreas) PMID:17400205
- Il6 (interleukin 6): involved in, IMP PMID:18719127
- Il6ra (interleukin 6 receptor, alpha): involved in, ISO
- Nkx6-2 (NK6 homeobox 2): acts upstream of or within, IGI with Nkx6-1 (results in development of pancreas) PMID:15944193
- Pdx1 (pancreatic and duodenal homeobox 1): acts upstream of or within, IMP (results in development of islets of Langerhans) PMID:18155690 | involved in, IEA
- Gipr (gastric inhibitory polypeptide receptor): acts upstream of or within, IMP PMID:21270265
- Neurod1 (neurogenic differentiation 1): involved in, IMP PMID:10639171; IMP PMID:9308961
- Insm1 (insulinoma-associated 1): acts upstream of or within, IMP (results in development of pancreas) PMID:16511571
- Eif2ak3 (eukaryotic translation initiation factor 2 alpha kinase 3): involved in, ISS; ISO
- Clu (clusterin): involved in, ISO
- Sox4 (SRY (sex determining region Y)-box 4): acts upstream of or within, IMP PMID:16306355

Further genes annotated to more specific terms (23):
Arx, Bmp4, Bmp5, Bmp6, Cdh2, Cdk6, Dll1, Gata6, Ier3ip1, Men1, Mir214, Mir375, Mir503, Mir541, Mir7-1, Pax4, Pax6, Pdpk1, Reg1, Sidt2, Smo, Vhl, Wnt5a
